Transcription factor: HAT1 (histone acetyltransferase 1)
Species: Homo sapiens
Database: TransmiR v3, ChIP-seq

Level 1: binding at a predicted promoter (1):
hsa-mir-12136
